Organism: Homo sapiens
Source: HGNC gene groups

Members (5):
RNA18S1, RNA18S2, RNA18S3, RNA18S4, RNA18S5

Gene group: 18S ribosomal RNAs (RNA18S)
18 S ribosomal RNA (abbreviated 18S rRNA) is a part of the ribosomal RNA. The S in 18S represents Svedberg units. 18S rRNA is a component of the small eukaryotic ribosomal subunit (40S). 18S rRNA is the structural RNA for the small component of eukaryotic cytoplasmic ribosomes, and thus one of the basic components of all eukaryotic cells.  It is the eukaryotic nuclear homologue of 16S ribosomal RNA in Prokaryotes and mitochondria.   References: PMID:3689320, PMID:18025267.
Identifier: HGNC group 1383
Parent terms: subgroup of 45S pre-ribosomal RNAs (RNA45S)
